MTERF3 (mitochondrial transcription termination factor 3)
Homo sapiens, ChEA3 tissue library, cervix

Content: genes co-expressed with the factor in samples of this tissue

Co-expressed genes (300):
NAE1, SSX2IP, UCHL5, TRUB1, PRELID3B, FAM199X, ZBTB33, CDC7, CRLS1, NUDT21, DIMT1, URI1, RDH14, DEPDC1, MTFR1, ZNF146, SRPK1, ZWILCH, PPP1CC, EPB41L4B, POLR3G, TCEA1, CNOT11, KLHL23, LRRC1,
GLMN, STK26, RWDD4, RAD54B, ABITRAM, WDCP, ZNF443, C10orf88, CUL1, CBX3, DUS4L, TMX2P1, YES1, SMIM13, AAGAB, UTP18, CCDC43, FBXO28, ARMC2, OTUD6B, KIF5B, GNPAT, EFCAB7, TRMT61B, CFAP97,
ZFP91, RFC3, CCT8, KLHL12, SLC25A15, NCK1, BIVM-ERCC5, CAAP1, PGBD1, USP1, DNAJC25, SPAST, UBE2G1, PPAT, PDIK1L, RBM17, MARCHF5, THAP12, LYPD6, ATP23, RPS24, LRRC40, SLC25A46, ALKBH8, PKN2,
SLC35G1, NANP, COPB1, PHF6, SHLD2P3, BMI1, DDX1, HMGN1, NCBP2, WDR43, DEK, NUF2, LIN9, RHOT1, RBAK, METTL4, DDIAS, MRPL19, RP11-155G14.5, RP11-111K18.1, POLR3F, SMC3, TLCD4-RWDD3, METAP2, BRD7,
BPNT2, RHEB, LTV1, SMN2, FAM20B, CENPU, LPGAT1, AC083899.3, ZW10, BBS10, AKIRIN1, PLEKHA8P1, MACIR, LRRC42, FAR1, TADA1, RHEBP2, PRKAB2, CTAGE15, AL022067.1, MTNAP1, POLR2B, MSANTD4, CENPQ, PEX7,
FRG1GP, INTS13, LGALSL, MAP2K4, RRAS2, RUMY4, C4orf46, UHMK1, GFM2, ASAH2, RFXAP, VN1R81P, CTD-3199J23.6, ELP1, SERBP1, STRN, SNX24, GLO1, RAD21, PARP2, UBA5, PFKFB2, GCSH, NPM1, CHAC2,
EIF2A, HSP90B1, RPS7, CRKL, TWF1, IARS2, BBS12, DESI2, TOMM70, KIF2A, PSMD12, NARS1, SERTAD4, CSE1L, HSF2, CRYGS, GMCL1, VAMP4, MZT1, FEM1B, SPDL1, GPSM2, ZHX1, CTAGE4, PLK4,
HOXD8, ZNF700, TTK, TGDS, METAP1, TSEN15, MBLAC2, USP14, CARNMT1, PREPL, INTS14, OLA1, CEP55, TRMT13, MTF2, SLK, TEX15, ARPP19, CENPH, POT1, JRKL, TTC41P, AC004967.7, PMS2P10, PLS1,
RP11-61N20.3, AP1AR, PRIMPOL, STARD7, RP11-562I5.2, PRKCI, CEBPG, CEP170P1, HMGN4, USPL1, ABCD3, PPA1, HSDL1, SRSF1, AK3P3, RP11-777F6.3, PRKD3, RDX, GNG12, RBM27, ZNF833P, ATL2, LRRC58, PRPF40A, HS2ST1,
EBAG9, SDAD1, TTC12, MTDH, FUBP1, TMEM126B, ATMIN, NCAPG, SOCS6, SLBP, ABHD10, CDC16, IPPK, ABHD17B, USO1, ZBTB49, CTA-313A17.3, TPD52, ABCB10, CDK1, RGPD3, HAUS6, NUP50, AGL, RPAP3,
PTGES3, RABEP1, MND1, RHEBP1, MRPS35, UNC50, HIBADH, ZNF823, ROCK2, HAUS6P3, RAVER2, NOXRED1, PTS, PSMG1, SLC35F2, ZBTB6, SFXN4, CMAS, ASB7, EEF1A1P13, RPRD1A, ZBTB41, SNRNP48, VN1R108P, GTF2E1,
CENPA, UBA2, VMA21, NDFIP1, HMG20A, VN1R83P, DNM1L, GGCT, GABPA, MYSM1, C1QL3, PPP2R5A, PUS7, CUL2, DRG1, ORC5, DCAF4L2, CSDE1, CSNK1G3, COQ2, BNIP2, VDAC3, EEF1AKMT2, RP11-111H13.1, VRK2
